Organism: Homo sapiens
Source: MSigDB 2026.2.Hs, KEGG legacy pathways

Members (86):
- ACVR1 (activin A receptor type 1)
- ACVR1C (activin A receptor type 1C)
- ACVR2A (activin A receptor type 2A)
- ACVR2B (activin A receptor type 2B)
- ACVRL1 (activin A receptor like type 1)
- AMH (anti-Mullerian hormone)
- AMHR2 (anti-Mullerian hormone receptor type 2)
- BMP2 (bone morphogenetic protein 2)
- BMP4 (bone morphogenetic protein 4)
- BMP5 (bone morphogenetic protein 5)
- BMP6 (bone morphogenetic protein 6)
- BMP7 (bone morphogenetic protein 7)
- BMP8A (bone morphogenetic protein 8a)
- BMP8B (bone morphogenetic protein 8b)
- BMPR1A (bone morphogenetic protein receptor type 1A)
- BMPR1B (bone morphogenetic protein receptor type 1B)
- BMPR2 (bone morphogenetic protein receptor type 2)
- CDKN2B (cyclin dependent kinase inhibitor 2B)
- CHRD (chordin)
- COMP (cartilage oligomeric matrix protein)
- CREBBP (CREB binding lysine acetyltransferase)
- CUL1 (cullin 1)
- DCN (decorin)
- E2F4 (E2F transcription factor 4)
- E2F5 (E2F transcription factor 5)
- EP300 (EP300 lysine acetyltransferase)
- FST (follistatin)
- GDF5 (growth differentiation factor 5)
- GDF6 (growth differentiation factor 6)
- GDF7 (growth differentiation factor 7)
- ID1 (inhibitor of DNA binding 1)
- ID2 (inhibitor of DNA binding 2)
- ID3 (inhibitor of DNA binding 3)
- ID4 (inhibitor of DNA binding 4)
- IFNG (interferon gamma)
- INHBA (inhibin subunit beta A)
- INHBB (inhibin subunit beta B)
- INHBC (inhibin subunit beta C)
- INHBE (inhibin subunit beta E)
- LEFTY1 (left-right determination factor 1)
- LEFTY2 (left-right determination factor 2)
- LTBP1 (latent transforming growth factor beta binding protein 1)
- MAPK1 (mitogen-activated protein kinase 1)
- MAPK3 (mitogen-activated protein kinase 3)
- MYC (MYC proto-oncogene, bHLH transcription factor)
- NODAL (nodal growth differentiation factor)
- NOG (noggin)
- PITX2 (paired like homeodomain 2)
- PPP2CA (protein phosphatase 2 catalytic subunit alpha)
- PPP2CB (protein phosphatase 2 catalytic subunit beta)
- PPP2R1A (protein phosphatase 2 scaffold subunit Aalpha)
- PPP2R1B (protein phosphatase 2 scaffold subunit Abeta)
- RBL1 (RB transcriptional corepressor like 1)
- RBL2 (RB transcriptional corepressor like 2)
- RBX1 (ring-box 1)
- RHOA (ras homolog family member A)
- ROCK1 (Rho associated coiled-coil containing protein kinase 1)
- ROCK2 (Rho associated coiled-coil containing protein kinase 2)
- RPS6KB1 (ribosomal protein S6 kinase B1)
- RPS6KB2 (ribosomal protein S6 kinase B2)
- SKP1 (S-phase kinase associated protein 1)
- SKP1P2 (SKP1 pseudogene 2)
- SMAD1 (SMAD family member 1)
- SMAD2 (SMAD family member 2)
- SMAD3 (SMAD family member 3)
- SMAD4 (SMAD family member 4)
- SMAD5 (SMAD family member 5)
- SMAD6 (SMAD family member 6)
- SMAD7 (SMAD family member 7)
- SMAD9 (SMAD family member 9)
- SMURF1 (SMAD specific E3 ubiquitin protein ligase 1)
- SMURF2 (SMAD specific E3 ubiquitin protein ligase 2)
- SP1 (Sp1 transcription factor)
- TFDP1 (transcription factor Dp-1)
- TGFB1 (transforming growth factor beta 1)
- TGFB2 (transforming growth factor beta 2)
- TGFB3 (transforming growth factor beta 3)
- TGFBR1 (transforming growth factor beta receptor 1)
- TGFBR2 (transforming growth factor beta receptor 2)
- THBS1 (thrombospondin 1)
- THBS2 (thrombospondin 2)
- THBS3 (thrombospondin 3)
- THBS4 (thrombospondin 4)
- TNF (tumor necrosis factor)
- ZFYVE16 (zinc finger FYVE-type containing 16)
- ZFYVE9 (zinc finger FYVE-type containing 9)

Gene set: KEGG_TGF_BETA_SIGNALING_PATHWAY
TGF-beta signaling pathway. The transforming growth factor-beta (TGF-beta) family members, which include TGF-betas, activins and bone morphogenetic proteins (BMPs), are structurally related secreted cytokines found in species ranging from worms and insects to mammals. A wide spectrum of cellular functions such as proliferation, apoptosis, differentiation and migration are regulated by TGF-beta family members. TGF-beta family member binds to the Type II receptor and recruits Type I, whereby Type II receptor phosphorylates and activates Type I. The Type I receptor, in turn, phosphorylates receptor-activated Smads ( R-Smads: Smad1, Smad2, Smad3, Smad5, and Smad8). Once phosphorylated, R-Smads associate with the co-mediator Smad, Smad4, and the heteromeric complex then translocates into the nucleus. In the nucleus, Smad complexes activate specific genes through cooperative interactions with other DNA-binding and coactivator (or co-repressor) proteins.
Exact source: hsa04350
